GO term: negative regulation of photoreceptor cell differentiation
Species: Drosophila melanogaster
Database: Gene Ontology annotations
Description: Any process that stops, prevents, or reduces the frequency, rate or extent of photoreceptor cell differentiation. An example of this process is found in Drosophila melanogaster.
Identifier: GO:0046533
Synonyms: down regulation of photoreceptor cell differentiation; down regulation of photoreceptor differentiation; down-regulation of photoreceptor cell differentiation; down-regulation of photoreceptor differentiation; downregulation of photoreceptor cell differentiation; downregulation of photoreceptor differentiation
Parent terms: is a negative regulation of neuron differentiation; is a regulation of photoreceptor cell differentiation; is a negative regulation of multicellular organismal process
Regulates: negatively regulates photoreceptor cell differentiation
Child terms with annotated genes: negative regulation of compound eye photoreceptor cell differentiation (8)
Aspect: biological process
Evidence codes: IGI genetic interaction; IMP mutant phenotype

Genes annotated directly (6):
- sdk (sidekick): involved in, IMP PMID:9310325
- S6kII (Ribosomal protein S6 kinase II): involved in, IMP PMID:16763554
- sty (sprouty): involved in, IMP PMID:10226010
- alph (alphabet): involved in, IGI with aop PMID:16600208
- p53 (p53): involved in, IMP PMID:19960025
- ttk (tramtrack): involved in, IMP PMID:9267026; IMP PMID:9267027

Further genes annotated to more specific terms (6):
aop, cdi, ed, RasGAP1, sl, Socs36E
